phosphodiesterase I activity
Dictyostelium discoideum, Gene Ontology annotations

Catalysis of the sequential hydrolytic removal of 5'-nucleotides from the 3'-hydroxy termini of 3'-hydroxy-terminated oligonucleotides.

Identifier: GO:0004528
Parent terms: is a exonuclease activity; is a phosphoric diester hydrolase activity
Aspect: molecular function
Evidence codes: IEA electronic annotation; ISS sequence or structural similarity

Genes annotated directly (1):
- mtmr15 (myotubularin related protein 15): enables, IEA; ISS
